# NFXL1 (nuclear transcription factor, X-box binding like 1)

Organism: Homo sapiens
Source: ChEA3 tissue library, pancreas
Content: genes co-expressed with the factor in samples of this tissue

Co-expressed genes (300):
CARNMT1, ZNF614, ZNF564, ZNF222, C3orf38, SMARCAD1, OBI1, ZNF79, TXNDC16, ZNF613, ZNF443, SCYL2, GLYATL1, SP3, CNOT8, ZBTB14, NUP50, ZNF852, PIK3CA, BMP2K, FANCM, ZNF286A, LEO1, PARG, ZNF615,
H3C4, TRMT5, KIAA0753, RPAP3, ZNF184, MAP2K4, ZNF699, FOXO3B, TCF12, MSANTD3-TMEFF1, NUP54, ZNF816, PRIMPOL, LARP4, COP1, YWHAZ, ZNF45, TRMT10A, FIP1L1, H2AC7, STK26, DCAF17, ZSCAN20, TMLHE, ABHD17B,
CCDC43, CDK8, RPS6KC1, ZMYM4, BARD1, C18orf54, TASP1, CEP70, CCDC117, TNPO3, MEX3C, GABPA, ALS2, SAXO6, HNRNPLL, ZNF260, UBA6, ZNF180, HELQ, ZNF416, WRN, MFAP1, PRKD3, ZBTB34, RIC1,
POLA1, ZFX, TXNP6, RAPGEF6, APAF1, RP11-366M4.11, AGPS, SMG8, CAPZA1, MAT2B, GTF2E1, CNOT6, CRNKL1, DCP2, PLEKHA8, H4C11, ZNF625-ZNF20, MAP3K1, ASH2L, TESK2, H2AC13, MAPK14, AGL, TRIM24, H4C1,
CDYL, H2BC17, TET1, CRKL, BLOC1S5, DCUN1D4, ERBIN, ASB7, H2AC17, AC096949.1, GTF2A1, TBCEL, TPP2, UGP2, MBTD1, EXOC6B, RMI1, HAUS6, ASTE1, ZCCHC4, DENND1B, MED13, ARID2, H3C7, NEDD1,
UXS1, DCUN1D1, OXNAD1, FAM120B, AC127070.1, TAF2, KANSL2, CSNK1G3, OSBPL9, TDRD7, LONRF1, ANP32A, AIF1L, RBM12B, CHD1L, NOL11, AGO1, RAP2A, SLC25A24, MOB1A, CUL1, ZNF235, SUB1P2, CAAP1, RMDN2,
SMARCC1, CTD-3138B18.4, HNRNPA1P11, METAP1, HDX, ZNF689, H2BC7, SMARCA5, HMGN4, AMMECR1, CDC14A, SLCO4C1, H2AC14, ZNF597, LYSMD3, GLYAT, H2BC13, NUP153, ARMC8, NLRC4, MACIR, TRMT61B, GDI2, RC3H2, STRADB,
SIN3A, GXYLT1, SIAH2, TBL1XR1, SIKE1, BBS9, LRRC40, KHDRBS2, LGALSL, FSBP, ADD3, MITF, DDX20, THRAP3, RPS6KB1, MIS12, CORO1C, TTC27, AFF2, RP2, FIG4, TTC33, ATE1, H2AC4, NAA35,
CAVIN4, STAG1, UIMC1, AKAP10, ACTR3, COL25A1, KPNA3, CDC23, L3MBTL3, ATF7IP, SOCS4, SET, SERTAD2, DIPK2A, RNF138, TBC1D31, CHD8, DNA2, H2BC10, PABPC4L, ARHGAP42, TPM3, AL109923.1, R3HCC1L, PAPSS1,
WDR44, TAF1A, SNX6, CDK17, BZW1P2, CWC22, SMCHD1, FAM117B, NFYA, KLHL7, WDFY1, VWA8, PI4K2B, MAK16, PCTP, SENP1, XRN2, PLAA, H3C11, UBA3, SPAST, STRN, ABCB10, ZNF35, RP11-717K11.2,
ARHGAP18, HYCC1, RAB8B, ZDHHC20, H1-5, MSL2, HNRNPA1, CETN4P, WDR48, TENT2, H2AC8, RP11-611O2.3, H4C6, SNAP23, JADE3, STRN3, ZBTB49, ZNF227, H2AC21, LSM12P1, SNX2, H1-3, ANKDD1B, TDRD3, USP10,
UBE2Q2, PANK1, MIER1, RAP1GDS1, EED, MTPN, NAP1L1, SEPTIN7, NUDT4B, NUDT4P2, VCPIP1, SF3A3, ZNF253, POLR3B, PKN2, LDHB, CDC73, C21orf91, ATP11C, MYCL, H2BC9, ING3, PPWD1, CEP120, CCT6A2P
